growth in exponential phase: decreased rate (ethanol)
Saccharomyces cerevisiae S288C, Saccharomyces Genome Database phenotype annotations

Parent terms: is a growth in exponential phase: decreased rate

Genes whose perturbation gives this phenotype (2):
- PKP1 (protein kinase PKP1): null, classical genetics PMID:17918780
- PKP2 (protein kinase PKP2): null, classical genetics PMID:17918780
